Organism: Homo sapiens
Source: Harmonizome dataset GWASdb SNP-Disease Associations
Set type: disease
Association: gene-disease associations by manual GWAS curation
Measurement: genetic association by data aggregation from genome-wide association and other genetic association studies

Genes (45):
GLB1, ZNF365, TNXB, TSBP1, IL13, BTNL2, RAD50, NOTCH4, WHR1, ATP6V1G2-DDX39B, MICB, TCHH, ZC3H12D, RTEL1, SNORD48, KIF3A, TMEM232, HCG26, PRKAG2, DDX39B, NTN4, CLEC16A, NCF4, PELI1, TNF,
HCG23, ATF6B, MSH5, PCBP1-AS1, HSPA1L, CSMD1, TMTC1, MS4A14, SEMA3A, GSDMB, KCNH7, NPSR1, PRR5L, GSDMA, SLC44A4, ST18, CDSN, ERAP1, TAP2, LST1

Set: dermatitis
A skin disease characterized by itchy, erythematous, vesicular, weeping and crusting patches of skin. (Human Disease Ontology, DOID_2723)
Link: http://jjwanglab.org/gwasdb/gwasdb2/gwasdb2/go_trait/DOID:2723
